Organism: Homo sapiens
Source: Harmonizome dataset CCLE Cell Line Gene Mutation Profiles
Set type: cell line
Association: gene-cell line associations by mutation of gene in cell line
Measurement: gene mutation by hybrid capture sequencing

Genes (63):
ERBB3, PGGT1B, ANGPTL4, CTBP2, TEC, RBPJ, EIF4E, CLTCL1, NPR1, TOPBP1, CNTN6, MAF, TG, HRAS, AXL, FLT1, PIK3C2G, PIK3C2A, CACNB2, MAML2, ACACB, AKAP12, ROBO1, GRIA3, TPR,
ADAMTS18, PRKACB, EPS15, HSP90AA1, HSPB8, GUCY2C, ASPH, PRKDC, RPS6KA5, TP53, NR1H2, EP300, MAP3K2, SULF1, ADGRG4, MAML3, NOTCH4, MAP3K1, RECQL4, PPARGC1A, NCAM1, MAP3K14, MOK, MAP3K4, MYLK2,
AAK1, ALPK2, PMS1, ILK, ITPR2, NEK3, ADAM28, TRPM8, ULK4, PAX3, ETV1, CUBN, MECOM

Gene set: HCC1419
disease: primary ductal carcinoma (Cell Line Ontology, CLO_0003636)
